Gene set: anatomical surface
Species: Danio rerio
Database: FishEnrichr library Anatomy GeneRIF
Set type: genes linked to the term through PubMed papers that mention both

Genes (14):
- itgb1a (integrin subunit beta 1a)
- her15.2 (hairy and enhancer of split-related 15, tandem duplicate 2)
- unc5b (unc-5 netrin receptor B)
- her1 (hairy-related 1)
- aplnra (apelin receptor a)
- emx3 (empty spiracles homeobox 3)
- itga5 (integrin subunit alpha 5)
- rap1b (RAP1B, member of RAS oncogene family)
- her7 (hairy and enhancer of split related-7)
- dlx3b (distal-less homeobox 3b)
- dlx4b (distal-less homeobox 4b)
- cxcl12a (C-X-C motif chemokine ligand 12a)
- lbx2 (ladybird homeobox 2)
- her12 (hairy-related 12)
